Disease: lipoid proteinosis
Species: Rattus norvegicus
Database: Alliance of Genome Resources disease annotations
Description: An autosomal recessive disorder characterized by glassy degenerative thickening (hyalinosis) of SKIN; MUCOSA; and certain VISCERA. This disorder is caused by mutation in the extracellular matrix protein 1 gene (ECM1). Clinical features include hoarseness and skin eruption due to widespread deposition of HYALIN.
Identifier: DOID:14498
Synonyms: hyalinosis cutis et mucosae; lipid proteinosis; lipoidproteinosis; Lipoid Proteinosis of Urbach and Wiethe; lipoproteinosis; Urbach-Wiethe disease
Parent terms: is a lipid metabolism disorder; is a Genetic Skin Diseases; is a Hoarseness
Evidence codes: IEA electronic annotation

Associated genes (1):
- Ecm1 (extracellular matrix protein 1): implicated via orthology, IEA based on ECM1 (Hsa)
